# plasma membrane bounded cell projection assembly (GO:0120031)

Organism: Drosophila melanogaster
Source: FlyEnrichr library GO Biological Process 2018
Set type: genes annotated to a Gene Ontology biological process

Genes (85):
Abi, ana1, Arl6, atk, B9d1, BBIP1, BBS1, BBS4, BBS5, BBS8, BBS9, bnl, btl, btv, Bug22, Cby, Cc2d2a, Cdlc2, Cep290, CG10874, CG11760, CG13999, CG14105, CG14367, CG14995,
CG15208, CG3085, CG32819, CG42366, Cluap1, ctp, Dhc16F, dila, dnd, dtr, DZIP1, Efhc1, ena, hh, IFT20, IFT43, IFT46, IFT52, IFT54, IFT57, IRSp53, Klp64D, LRR, mim, Mtl,
Myo10A, mys, nompB, OSCP1, Oseg1, Oseg2, Oseg4, Oseg5, Oseg6, PDZ-GEF, pnut, Rac1, Rac2, Rap1, rempA, Rilpl, sac, Sas-4, Septin1, Septin2, Septin4, Septin5, SH3PX1, sn, Tektin-A,
Tektin-C, tilB, TMEM216, tsr, Ttc26, Ttc30, TTLL3B, unc-104, Unc-115a, unc-119
